Organism: Mus musculus
Source: miEAA, KEGG mature

microRNAs (102):
mmu-miR-27a-5p, mmu-miR-200c-3p, mmu-miR-425-5p, mmu-miR-3091-3p, mmu-miR-136-5p, mmu-miR-1941-3p, mmu-miR-335-3p, mmu-miR-331-3p, mmu-miR-362-5p, mmu-miR-19b-3p, mmu-miR-760-5p, mmu-miR-138-5p, mmu-miR-541-5p, mmu-miR-134-5p, mmu-miR-362-3p, mmu-miR-2861, mmu-miR-15b-5p, mmu-miR-669g, mmu-miR-3086-3p, mmu-miR-181a-5p, mmu-let-7d-5p, mmu-miR-122-5p, mmu-miR-1195, mmu-miR-324-3p, mmu-miR-17-5p,
mmu-miR-743a-3p, mmu-miR-206-3p, mmu-miR-1a-3p, mmu-miR-200b-3p, mmu-miR-1907, mmu-miR-195a-5p, mmu-miR-30e-5p, mmu-miR-466m-3p, mmu-let-7b-5p, mmu-miR-199a-5p, mmu-miR-758-3p, mmu-miR-451a, mmu-miR-345-3p, mmu-miR-340-5p, mmu-miR-3085-3p, mmu-miR-380-3p, mmu-miR-216a-5p, mmu-miR-3059-5p, mmu-miR-301b-3p, mmu-miR-377-3p, mmu-miR-5101, mmu-miR-342-3p, mmu-miR-532-3p, mmu-miR-30d-5p, mmu-miR-743b-3p,
mmu-miR-216b-5p, mmu-miR-24-3p, mmu-miR-26a-5p, mmu-miR-452-5p, mmu-miR-381-3p, mmu-miR-124-3p, mmu-miR-1199-5p, mmu-miR-339-5p, mmu-miR-466o-3p, mmu-miR-1912-3p, mmu-miR-329-3p, mmu-miR-497a-5p, mmu-miR-291b-3p, mmu-miR-574-5p, mmu-miR-486b-5p, mmu-miR-495-3p, mmu-miR-223-3p, mmu-miR-322-5p, mmu-miR-717, mmu-miR-486a-5p, mmu-miR-3097-3p, mmu-miR-466g, mmu-miR-129-2-3p, mmu-miR-328-3p, mmu-miR-125b-5p,
mmu-miR-34b-5p, mmu-miR-1264-3p, mmu-miR-1b-5p, mmu-miR-3064-5p, mmu-miR-133a-3p, mmu-miR-7a-5p, mmu-miR-3065-5p, mmu-miR-503-5p, mmu-miR-3087-3p, mmu-miR-3089-5p, mmu-miR-10a-3p, mmu-miR-7b-5p, mmu-miR-30a-5p, mmu-miR-145a-5p, mmu-miR-129-1-3p, mmu-miR-16-5p, mmu-miR-466f-3p, mmu-miR-140-5p, mmu-miR-692, mmu-miR-466i-3p, mmu-miR-1968-5p, mmu-miR-204-5p, mmu-miR-15a-5p, mmu-miR-709, mmu-miR-146b-5p,
mmu-miR-9-5p, mmu-miR-1190

microRNA set: Cocaine addiction
